# hsa-miR-186

Organism: Homo sapiens
Source: miRecords validated targets

Validated targets (1):
- FOXO1 (forkhead box O1): PMID 20028871
